# TG(14:1(9Z)/22:5(7Z,10Z,13Z,16Z,19Z)/18:3(6Z,9Z,12Z))

Organism: Homo sapiens
Source: Harmonizome dataset HMDB Metabolites of Enzymes
Set type: metabolite
Association: protein-metabolite associations by manual literature curation
Measurement: association by literature curation

Genes (34):
- APOA1 (apolipoprotein A1)
- APOA4 (apolipoprotein A4)
- APOA5 (apolipoprotein A5)
- APOB (apolipoprotein B)
- APOC3 (apolipoprotein C3)
- APOE (apolipoprotein E)
- CD36 (CD36 molecule (CD36 blood group))
- CEL (carboxyl ester lipase)
- CES1 (carboxylesterase 1)
- CETP (cholesteryl ester transfer protein)
- CPT1A (carnitine palmitoyltransferase 1A)
- CPT1B (carnitine palmitoyltransferase 1B)
- CPT2 (carnitine palmitoyltransferase 2)
- DGAT1 (diacylglycerol O-acyltransferase 1)
- DGAT2 (diacylglycerol O-acyltransferase 2)
- LIPA (lipase A, lysosomal acid type)
- LIPC (lipase C, hepatic type)
- LIPE (lipase E, hormone sensitive type)
- LIPF (lipase F, gastric type)
- LIPG (lipase G, endothelial type)
- LPL (lipoprotein lipase)
- MGLL (monoglyceride lipase)
- MOGAT1 (monoacylglycerol O-acyltransferase 1)
- MOGAT2 (monoacylglycerol O-acyltransferase 2)
- MOGAT3 (monoacylglycerol O-acyltransferase 3)
- MTTP (microsomal triglyceride transfer protein)
- P4HB (prolyl 4-hydroxylase subunit beta)
- PLB1 (phospholipase B1)
- PNLIP (pancreatic lipase)
- PNLIPRP1 (pancreatic lipase related protein 1)
- PNLIPRP2 (pancreatic lipase related protein 2 (gene/pseudogene))
- PNPLA3 (patatin like domain 3, 1-acylglycerol-3-phosphate O-acyltransferase)
- PNPLA4 (patatin like domain 4, phospholipase and triacylglycerol lipase)
- SLC27A1 (solute carrier family 27 member 1)

Link: http://www.hmdb.ca/metabolites/HMDB48354
